GO term: positive regulation of execution phase of apoptosis
Species: Sus scrofa
Database: Gene Ontology annotations
Description: Any process that activates or increases the frequency, rate or extent of execution phase of apoptosis.
Identifier: GO:1900119
Synonyms: up regulation of execution phase of apoptosis; up-regulation of execution phase of apoptosis; upregulation of execution phase of apoptosis
Parent terms: is a positive regulation of apoptotic process; is a regulation of execution phase of apoptosis
Regulates: positively regulates execution phase of apoptosis
Aspect: biological process
Evidence codes: IEA electronic annotation

Genes annotated directly: involved in, IEA (12):
- SIRT2 (sirtuin 2)
- CASP8 (caspase 8)
- CASP10 (caspase 10)
- DLC1 (DLC1 Rho GTPase activating protein)
- PTGIS (prostaglandin I2 synthase)
- BOK (BCL2 family apoptosis regulator BOK)
- RIPK1 (receptor interacting serine/threonine kinase 1)
- HTRA2 (HtrA serine peptidase 2)
- CASP9 (caspase 9)
- FAP (fibroblast activation protein alpha)
- HSPD1 (heat shock protein family D (Hsp60) member 1)
- TNFRSF1A (TNF receptor superfamily member 1A)
